# CCUGUUC

Organism: Homo sapiens
Source: miEAA, miRBase Seed family mature

microRNAs (1):
hsa-miR-1266-3p
